abnormal purkinje cell morphology
Mus musculus (genes given as human orthologs), Harmonizome dataset MPO Gene-Phenotype Associations

any structural anomaly of the neurons located at the interface of the molecular and internal granule layers of the cerebellar cortex; these inhibitory neurons provide the output of the cerebellar cortex through axons that project into the white matter, and extensive dendritic trees from the Purkinje cells extend upward in a single plane into the molecular layer where they synapse with parallel fibers of granule cells (Mammalian Phenotype Ontology, MP_0000877)

Link: http://www.informatics.jax.org/searches/Phat.cgi?id=MP:0000877
Set type: phenotype
Association: gene-phenotype associations from phenotyping studies of knockout mice
Measurement: association by various assays depending on phenotype

Genes (134):
- ATM (ATM serine/threonine kinase)
- NCOA1 (nuclear receptor coactivator 1)
- TPP1 (tripeptidyl peptidase 1)
- FA2H (fatty acid 2-hydroxylase)
- DNM1 (dynamin 1)
- NAGLU (N-acetyl-alpha-glucosaminidase)
- SKOR2 (SKI family transcriptional corepressor 2)
- CXCR4 (C-X-C motif chemokine receptor 4)
- DPYSL5 (dihydropyrimidinase like 5)
- NTRK2 (neurotrophic receptor tyrosine kinase 2)
- CHP1 (calcineurin like EF-hand protein 1)
- ANK3 (ankyrin 3)
- MAP2 (microtubule associated protein 2)
- PREX2 (phosphatidylinositol-3,4,5-trisphosphate dependent Rac exchange factor 2)
- STK38L (serine/threonine kinase 38 like)
- INPP4A (inositol polyphosphate-4-phosphatase type I A)
- IREB2 (iron responsive element binding protein 2)
- SLC9A1 (solute carrier family 9 member A1)
- CACNA1A (calcium voltage-gated channel subunit alpha1 A)
- FOXP2 (forkhead box P2)
- POMK (protein O-mannose kinase)
- VIM (vimentin)
- CADPS2 (calcium dependent secretion activator 2)
- GLB1 (galactosidase beta 1)
- NR1D1 (nuclear receptor subfamily 1 group D member 1)
- SGCE (sarcoglycan epsilon)
- GLRB (glycine receptor beta)
- SIL1 (SIL1 nucleotide exchange factor)
- PEX2 (peroxisomal biogenesis factor 2)
- ERBB3 (erb-b2 receptor tyrosine kinase 3)
- CLCN7 (Cl-/H+ antiporter 7)
- RPL27A (ribosomal protein L27a)
- GJC2 (gap junction protein gamma 2)
- LYST (lysosomal trafficking regulator)
- CAMK4 (calcium/calmodulin dependent protein kinase IV)
- FMR1 (fragile X messenger ribonucleoprotein 1)
- PURA (purine rich element binding protein A)
- BCL2L2 (BCL2 like 2)
- KL (klotho)
- HEXB (hexosaminidase subunit beta)
- GAS1 (growth arrest specific 1)
- AFF1 (ALF transcription elongation factor 1)
- KCNJ6 (potassium inwardly rectifying channel subfamily J member 6)
- PITPNA (phosphatidylinositol transfer protein alpha)
- FGF17 (fibroblast growth factor 17)
- DAB1 (DAB adaptor protein 1)
- CNTN1 (contactin 1)
- ATP2B2 (ATPase plasma membrane Ca2+ transporting 2)
- APC2 (APC regulator of Wnt signaling pathway 2)
- PI4K2A (phosphatidylinositol 4-kinase type 2 alpha)
- THRB (thyroid hormone receptor beta)
- CERS1 (ceramide synthase 1)
- FZD4 (frizzled class receptor 4)
- CNTNAP1 (contactin associated protein 1)
- GRID2 (glutamate ionotropic receptor delta type subunit 2)
- ARSG (arylsulfatase G)
- ATXN2 (ataxin 2)
- PVALB (parvalbumin)
- UBE4B (ubiquitination factor E4B)
- PSAP (prosaposin)
- NPC1 (NPC intracellular cholesterol transporter 1)
- AGTPBP1 (ATP/GTP binding carboxypeptidase 1)
- USP14 (ubiquitin specific peptidase 14)
- MYO5A (myosin VA)
- CACNA2D2 (calcium voltage-gated channel auxiliary subunit alpha2delta 2)
- ZNF423 (zinc finger protein 423)
- CEND1 (cell cycle exit and neuronal differentiation 1)
- PAFAH1B1 (platelet activating factor acetylhydrolase 1b regulatory subunit 1)
- TOR1A (torsin family 1 member A)
- SPTBN2 (spectrin beta, non-erythrocytic 2)
- B4GALT2 (beta-1,4-galactosyltransferase 2)
- CCR10 (C-C motif chemokine receptor 10)
- EPM2A (EPM2A glucan phosphatase, laforin)
- GNPAT (glyceronephosphate O-acyltransferase)
- SMPD1 (sphingomyelin phosphodiesterase 1)
- MAP1B (microtubule associated protein 1B)
- KIF14 (kinesin family member 14)
- PPT1 (palmitoyl-protein thioesterase 1)
- EDARADD (EDAR associated via death domain)
- ACP2 (acid phosphatase 2, lysosomal)
- CDK5R1 (cyclin dependent kinase 5 regulatory subunit 1)
- COMMD3-BMI1 (COMMD3-BMI1 readthrough)
- NPC2 (NPC intracellular cholesterol transporter 2)
- ATP7A (ATPase copper transporting alpha)
- AP4B1 (adaptor related protein complex 4 subunit beta 1)
- EGFR (epidermal growth factor receptor)
- SLC1A3 (solute carrier family 1 member 3)
- ADAMTS4 (ADAM metallopeptidase with thrombospondin type 1 motif 4)
- AIFM1 (apoptosis inducing factor mitochondria associated 1)
- LRP8 (LDL receptor related protein 8)
- EBF2 (EBF transcription factor 2)
- TRIM2 (tripartite motif containing 2)
- ARSA (arylsulfatase A)
- MID1 (midline 1)
- RELN (reelin)
- HERC1 (HECT and RLD domain containing E3 ubiquitin protein ligase family member 1)
- PHYH (phytanoyl-CoA 2-hydroxylase)
- CCND2 (cyclin D2)
- PAX6 (paired box 6)
- UGT8 (UDP glycosyltransferase 8)
- ARCN1 (archain 1 coat protein complex I subunit delta)
- QKI (QKI, KH domain containing RNA binding)
- PLXNB2 (plexin B2)
- GM2A (ganglioside GM2 activator)
- UNC5C (unc-5 netrin receptor C)
- ANK1 (ankyrin 1)
- RB1 (RB transcriptional corepressor 1)
- HSD17B4 (hydroxysteroid 17-beta dehydrogenase 4)
- DAB2IP (DAB2 interacting protein)
- ABCD2 (ATP binding cassette subfamily D member 2)
- SUMF1 (sulfatase modifying factor 1)
- ALS2 (alsin Rho guanine nucleotide exchange factor ALS2)
- CP (ceruloplasmin)
- NDUFS4 (NADH:ubiquinone oxidoreductase subunit S4)
- STUB1 (STIP1 homology and U-box containing protein 1)
- GPR37L1 (G protein-coupled receptor 37 like 1)
- EEF1A2 (eukaryotic translation elongation factor 1 alpha 2)
- ATF2 (activating transcription factor 2)
- IDUA (alpha-L-iduronidase)
- CTNNA2 (catenin alpha 2)
- AARS1 (alanyl-tRNA synthetase 1)
- MYH10 (myosin heavy chain 10)
- MAPK8IP2 (mitogen-activated protein kinase 8 interacting protein 2)
- ATXN7 (ataxin 7)
- ATXN1 (ataxin 1)
- TRPC3 (transient receptor potential cation channel subfamily C member 3)
- SPARCL1 (SPARC like 1)
- SCN8A (sodium voltage-gated channel alpha subunit 8)
- AGA (aspartylglucosaminidase)
- CRYBB2 (crystallin beta B2)
- PRNP (prion protein (Kanno blood group))
- PFDN5 (prefoldin subunit 5)
- SCYL1 (SCY1 like pseudokinase 1)
- RORA (RAR related orphan receptor A)
